Organism: Homo sapiens
Source: Enrichr library Rummagene kinases
Set type: gene sets mined from supplementary tables of open-access papers
Resource: https://rummagene.com/

Genes (297):
PER1 STK11 WT1 MAP3K2 LYN PIM1 CREB1 BCL6 ROR2 FPGT-TNNI3K SMARCB1 NACA TEC CHIC2 ERCC2 PPARD FIP1L1 TPM4 FNBP1 EPS15 INSR ERCC3 CARS1 HSP90AB1 NF2
RPL22 FUS PGRMC2 NF1 NIN MLLT6 SSX2B GOLGA5 ETV6 LCP1 CTNNB1 LASP1 PALB2 AFF4 CNTRL RPS6KA4 MTCP1 VHL PTGER3 TCF3 FANCA JAK1 DDX10 PTK2 KMT2A
TSC1 DDR2 VRK3 SSX3 SBDS BRD4 LTK MLLT11 HNRNPA2B1 CDK6 AAK1 GNAS TYRO3 FER MEN1 ABI1 DDB2 CDC42BPG FCGR2A FCGR2B TPM3 TRIM27 RARA PGRMC1 NUP98
STK38 FGFRL1 NSD3 ZMYM2 SS18L1 MYH9 PAFAH1B2 SUZ12 TSC2 PTK7 FGFR4 EWSR1 ASPSCR1 TEX14 SSX7 TPR RHOH NR2F2 CDC73 RABEP1 NUMA1 RUNX1 SSX1 SDHB CAMKK2
ESRRB COL1A1 MALT1 BRCA2 MSH6 SS18 FANCC SRC PAX8 RARG TFPT NCOA4 MERTK PCSK7 SMAD4 TNNI3K BCL10 TCF12 MECOM MLLT10 TOP1 XPA THRAP3 NR1D2 GMPS
RAD51B AKT2 ARHGAP26 RB1 FCGR2C EPHB4 TAL1 YES1 TCEA1 TTL CBL BRCA1 FYN KIT NONO EML4 AFDN ELL IGF2R ERC1 ATF1 CIC AKAP9 CRKL BRD8
PRCC KRAS KLF6 MUC1 GOPC MSH2 BTK BCR CCND3 BTG1 DDR1 NR2F6 NR1H2 CBFB SSX6P MLF1 AFF1 NR2C2 ERBB3 SRSF3 CRTC1 LYL1 NTRK1 TNK2 BRIP1
MRTFA PICALM DYRK1A ETV1 MYCL FGFR3 HIP1 NCKIPSD EIF4A2 TFE3 RAP1GDS1 MATK DEK FOXO4 CREBBP KDSR CLK1 PTCH1 MLKL DDIT3 EPHB6 CCDC6 ACSL6 CHEK2 EXT2
ERCC4 TFG NBN MSI2 ERCC5 FANCD2 ARHGEF12 NCOA2 SYK PPARA RXRA LMO2 MLH1 ABL2 JAK2 TAF15 SH3GL1 CBFA2T3 NOTCH1 SSX8P RNF213 CLTC IGF1R SUFU FBXW7
PIK3CA ZNF384 NPM1 RXRB NSD2 MSN NR3C1 MAML2 THRA NR6A1 PTK2B ESRRA KAT6A IKZF1 COX6C PRKAR1A ETV4 SSX5 EXT1 RYK CDK4 NR1H3 NUP214 BCL3 BLM
FANCE RPN1 KNL1 REL HMGA1 SET TRIM33 FH MAP3K20 FANCG SSX9P MNX1 SSX2 CYLD BUB1B GPHN TRIM24 MUTYH MLLT1 SETSIP SSX4B ATM HRAS CCNB1IP1 DDX6
CCND2 RECQL4 ERBB2 KTN1 MYCLP1 LMTK2 SSX4 KAT6B HSP90AB3P PDE4DIP TTK NFKB2 ARNT CEP43 SFPQ ABL1 XPC BCL7A SCYL1 STIL PML PCM1

Gene list: PMC2784330-gb-2009-10-10-r115-S3.xls-all Junctions - Pre HS-Target Gene MAP3K14
Study: PMC2784330
